Compound: WAY-635989
Species: Homo sapiens
Database: Probes & Drugs

Targets (14):
- ALDH1A1 (aldehyde dehydrogenase 1 family member A1): biochemical pActivity 5.45
- ALOX15 (arachidonate 15-lipoxygenase): biochemical pActivity 5.0
- AMPC: biochemical pActivity 5.1
- CDC42BPA (CDC42 binding protein kinase alpha): biochemical pActivity 5.31
- FFP: biochemical pActivity 5.05
- HPGD (15-hydroxyprostaglandin dehydrogenase): biochemical pActivity 5.1
- HSD17B10 (hydroxysteroid 17-beta dehydrogenase 10): biochemical pActivity 5.25
- LEF: biochemical pActivity 5.0
- MAPT (microtubule associated protein tau): biochemical pActivity 4.62
- PRKACA (protein kinase cAMP-activated catalytic subunit alpha): biochemical pActivity 6.2
- ROCK1 (Rho associated coiled-coil containing protein kinase 1): biochemical pActivity 7.89
- ROCK2 (Rho associated coiled-coil containing protein kinase 2): biochemical pActivity 8.14
- RORC (RAR related orphan receptor C): biochemical pActivity 4.7
- TSHR (thyroid stimulating hormone receptor): biochemical pActivity 4.5
